# Lowry-Wood syndrome

Organism: Homo sapiens
Source: Orphanet rare diseases and associated genes

A rare disorder characterized by the association of epiphyseal dysplasia, short stature, microcephaly and, in the first reported cases, congenital nystagmus. So far, less than 10 cases have been described in the literature. Variable degrees of intellectual deficit have also been reported. Other occasional features include retinitis pigmentosa and coxa vara. Transmission appears to be autosomal recessive.

Associated genes (1):
- RNU4ATAC (RNA, U4atac small nuclear): disease-causing germline mutation(s), PMID:29265708

Identifier: ORPHA:1824
Parent terms: is a Multiple epiphyseal dysplasia and pseudoachondroplasia
